ZNF25 (zinc finger protein 25)
Homo sapiens, ChEA3 tissue library, urinary

Content: genes co-expressed with the factor in samples of this tissue

Co-expressed genes (300):
PJA2, SEL1L, CYBRD1, SH3BGRL, HCFC2, FHIP2A, DDR2, IL6ST, FNDC3A, ITGA1, ZMYND11, WASHC4, TRAK2, MYLK, TRIQK, ARRDC3, ATL3, CALD1, TMED7, TMEM263, PLXDC2, CYP7B1, ADD3, ZNF354C, PRKAR1A,
VCAN, SERINC1, ZBTB1, PLN, RECK, GPR34, ZFP28, NCOA4, SEC31A, DIXDC1, CASD1, CPED1, SCARB2, PPP3CB, LAMA2, GPCPD1, ARHGEF6, PDGFD, PAM, LUM, HGSNAT, GUCY1A1, PCGF5, CDH11, DPYSL2,
SOS2, GUCY1A2, LCA5, STX7, RASSF8, CCDC50, TCF12, BNIP3L, VPS37A, APPL2, MBNL2, RBMS3, RCBTB2, GOLGA8N, BIVM-ERCC5, VPS36, FAT4, VPS41, RP11-835E18.4, GLG1, CTSO, COL14A1, LIFR, TMED10, ARMCX1,
SPART, OSBPL8, ZNF189, HBP1, ITFG1, ZNF12, TWSG1, LRCH1, JAK1, MPDZ, TRAM1, PDE3A, PPM1A, TMTC1, RAB18, ITPR2, LHFPL6, MEF2A, CDK14, RAB8B, SOCS5, ZDHHC17, CHIC1, ARB2A, NRP1,
EDNRB, GASK1B, PALLD, ARL1, HMCN1, SULF1, TGFBR2, SLC35A1, WSB1, FMOD, COL5A2, PIK3R1, TANK, MAML2, GPRASP1, ZNF441, PKD2, EFR3A, MDFIC, ANTXR1, TENT5A, FKBP9, FHL5, MTMR10, PDE5A,
PARVA, GALC, FSTL1, BCL2, SGCD, IL13RA1, TIMP2, TMX4, CHM, SVEP1, UTRN, RNF141, PDGFRA, AKAP11, PCDHB4, TMX3, APBB2, TRIP11, MSRB3, ZEB1, LDB2, CADPS2, ZNF112, RESF1, RAB11FIP2,
RB1, ECM2, RBL2, ZEB2, FAP, ASPN, COG3, AL356053.1, COL1A2, SLC2A13, SESN3, PCM1, PDGFRB, ZNF438, MTM1, MAN1A1, FGF7, SAMTOR, ZFP3, ZNF248, PRKD1, NEK7, ZNF641, ANO6, MTMR6,
GLT8D2, CAPN6, COL3A1, FBXL5, MANEA, FBXL4, ATP10D, RAPGEF5, ZNF181, TM9SF3, JAZF1, PIWIL4, MKLN1, PIK3C2A, LPAR6, IRAK3, GPC6, SECISBP2L, PCMTD1, KCTD12, NFIB, POLR2M, RP11-346E8.1, ANTXR2, MAP1A,
TOR1AIP1, DSEL, GNAQ, ERAP1, ATG2B, MAGOH2P, FCHSD2, C1S, ADAMTS2, PEG3, ATP8B4, TACC1, TENT2, FGL2, MARF1, LXN, LRRK2, SLC25A46, TXNDC15, CNTN1, CCSER2, TMEM47, NHLRC3, JAK2, SDC2,
STARD13, LAMB1, IBTK, RFX3, CPQ, PCDHGA2, KSR1, COL15A1, ITGAV, DOCK11, GIT2, ZDHHC2, LEPROT, CAMK2D, CREBL2, TMEM106B, COG5, ENTPD1, CCDC80, BMP2K, CHD9, SETX, CLIC2, ANGPTL2, PRKAA1,
SPRED1, ANGPTL1, NPY1R, RNF38, CTBS, SPARC, STOM, CALCOCO1, CCDC146, FERMT2, ITGA9, TBC1D5, ANGPT1, MLH3, SOCS6, KLF12, SLC35F5, LANCL1, SYNPO2, DLG2, NAPEPLD, FBXO25, GNG12, GNS, IRAG1,
BNIP2, PTAR1, SYNE1, ERMARD, SLC24A3, TMEM248, APH1B, UFL1, PRUNE2, CTB-56J15.1, GAB1, MICU3, SNX18, TSPAN8, PDE4D, RIC1, SNRK, NIBAN1, TRIM5, LAMP2, POLI, BICRAL, C6orf89, CYP1B1, SPON1
